Organism: Homo sapiens
Source: Harmonizome dataset CTD Gene-Chemical Interactions
Set type: chemical
Association: gene-chemical associations by manual literature curation
Measurement: association by literature curation

Genes (13):
- ABCA1 (ATP binding cassette subfamily A member 1)
- ABCB4 (ATP binding cassette subfamily B member 4)
- AKT1 (AKT serine/threonine kinase 1)
- ALOX5 (arachidonate 5-lipoxygenase)
- APOA1 (apolipoprotein A1)
- CCL2 (C-C motif chemokine ligand 2)
- F2 (coagulation factor II, thrombin)
- GPX4 (glutathione peroxidase 4)
- GSK3B (glycogen synthase kinase 3 beta)
- PPARG (peroxisome proliferator activated receptor gamma)
- SLC2A1 (solute carrier family 2 member 1)
- SMAD3 (SMAD family member 3)
- TNF (tumor necrosis factor)

Gene list: Phospholipids
Link: http://ctdbase.org/detail.go?type=chem&acc=D010743
